Organism: Mus musculus
Source: CellMarker 2.0
Tissue: Fetal liver
Condition: normal

Marker genes (2):
- Dcn (decorin): experiment (PMID 32690901)
- Hgf (hepatocyte growth factor): experiment (PMID 32690901)

Cell type: Hepatic stellate cell, Fetal liver
Cell Ontology: CL:0000632
Papers: Comparative analysis of cell lineage differentiation during hepatogenesis in humans and mice at the single-cell transcriptome level. Cell research 2020 (PMID 32690901)
